CBX7 (chromobox 7)
Homo sapiens, TransmiR v3, ChIP-seq

Level 1: binding at a predicted promoter (75):
- hsa-let-7a-3
- hsa-let-7b
- hsa-mir-11181
- hsa-mir-12125
- hsa-mir-12128
- hsa-mir-1229
- hsa-mir-1231
- hsa-mir-124-1
- hsa-mir-124-2
- hsa-mir-1264
- hsa-mir-1267
- hsa-mir-1286
- hsa-mir-1298
- hsa-mir-1305
- hsa-mir-135b
- hsa-mir-1469
- hsa-mir-1911
- hsa-mir-1912
- hsa-mir-196a-2
- hsa-mir-196b
- hsa-mir-2909
- hsa-mir-3132
- hsa-mir-3151
- hsa-mir-3170
- hsa-mir-3185
- hsa-mir-3194
- hsa-mir-340
- hsa-mir-3615
- hsa-mir-3619
- hsa-mir-3659
- hsa-mir-3666
- hsa-mir-3692
- hsa-mir-375
- hsa-mir-3914-2
- hsa-mir-3922
- hsa-mir-3935
- hsa-mir-3936
- hsa-mir-4274
- hsa-mir-4281
- hsa-mir-4473
- hsa-mir-4474
- hsa-mir-448
- hsa-mir-4486
- hsa-mir-4488
- hsa-mir-4501
- hsa-mir-4644
- hsa-mir-4654
- hsa-mir-4666a
- hsa-mir-4692
- hsa-mir-4724
- hsa-mir-4740
- hsa-mir-4763
- hsa-mir-4787
- hsa-mir-4794
- hsa-mir-4798
- hsa-mir-4799
- hsa-mir-4801
- hsa-mir-486-1
- hsa-mir-504
- hsa-mir-5189
- hsa-mir-548ao
- hsa-mir-556
- hsa-mir-5580
- hsa-mir-6068
- hsa-mir-634
- hsa-mir-6720
- hsa-mir-6731
- hsa-mir-6765
- hsa-mir-6891
- hsa-mir-7107
- hsa-mir-764
- hsa-mir-7844
- hsa-mir-8485
- hsa-mir-921
- hsa-mir-9718

Level 2: binding at a promoter supported by high-throughput data (74):
hsa-mir-4641 hsa-mir-137 hsa-mir-4701 hsa-mir-615 hsa-mir-455 hsa-mir-617 hsa-mir-6841 hsa-mir-1247 hsa-mir-4725 hsa-mir-5191 hsa-mir-8063 hsa-mir-4476 hsa-mir-4427 hsa-mir-129-2 hsa-mir-1289-2 hsa-mir-605 hsa-mir-7855 hsa-mir-8058 hsa-mir-124-3 hsa-mir-4251 hsa-mir-708 hsa-mir-8057 hsa-mir-4743 hsa-mir-378a hsa-mir-10a
hsa-mir-566 hsa-mir-4254 hsa-mir-1284 hsa-mir-6860 hsa-mir-193a hsa-mir-26a-1 hsa-mir-3131 hsa-mir-6881 hsa-mir-569 hsa-mir-346 hsa-mir-4485 hsa-mir-129-1 hsa-mir-6500 hsa-mir-16-1 hsa-mir-2682 hsa-mir-3155a hsa-mir-6507 hsa-mir-8073 hsa-mir-548aq hsa-mir-4439 hsa-mir-1915 hsa-mir-9-2 hsa-mir-5579 hsa-mir-4323 hsa-mir-592
hsa-mir-3200 hsa-mir-483 hsa-mir-365b hsa-mir-15a hsa-mir-4297 hsa-mir-1256 hsa-mir-4421 hsa-mir-132 hsa-mir-618 hsa-mir-10b hsa-mir-3167 hsa-mir-1237 hsa-mir-212 hsa-mir-5008 hsa-mir-139 hsa-mir-4540 hsa-mir-3182 hsa-mir-1301 hsa-mir-6814 hsa-mir-138-1 hsa-mir-9-3 hsa-mir-4528 hsa-mir-3613 hsa-mir-4461
